# PMC11012149__F2

Organism: Homo sapiens
Source: Harmonizome dataset PFOCR Pathway Figure Associations 2024
Set type: pathway
Association: protein-pathway associations extracted from figures in published literature
Measurement: association by literature curation

Necrosis Links Neurodegeneration and Neuroinflammation in Neurodegenerative Disease (Pathway Figure Optical Character Recognition, )

Genes (16):
- AIM2 (absent in melanoma 2)
- AIP (AHR interacting HSP90 co-chaperone)
- CAD (carbamoyl-phosphate synthetase 2, aspartate transcarbamylase, and dihydroorotase)
- FADD (Fas associated via death domain)
- FAS (Fas cell surface death receptor)
- HMGB1 (high mobility group box 1)
- HNRNPAB (heterogeneous nuclear ribonucleoprotein A/B)
- HTT (huntingtin)
- IGF1R (insulin like growth factor 1 receptor)
- MARCKS (myristoylated alanine rich protein kinase C substrate)
- MLKL (mixed lineage kinase domain like pseudokinase)
- NLRC4 (NLR family CARD domain containing 4)
- NLRP1 (NLR family pyrin domain containing 1)
- NLRP3 (NLR family pyrin domain containing 3)
- TLR4 (toll like receptor 4)
- TRADD (TNFRSF1A associated via death domain)

Study: PMC11012149
Link: https://pfocr.wikipathways.org/figures/PMC11012149__F2.html
